GO term: P2Y1 nucleotide receptor binding
Species: Homo sapiens
Database: Gene Ontology annotations
Description: Binding to a P2Y1 nucleotide receptor.
Identifier: GO:0031812
Parent terms: is a G protein-coupled nucleotide receptor binding
Aspect: molecular function
Evidence codes: ISS sequence or structural similarity

Genes annotated directly (1):
- DLG4 (discs large MAGUK scaffold protein 4): enables, ISS
